Set: PMC8408228-41598 2021 96870 MOESM5 ESM.xlsx-CPSS2 0 - T1 up-Gene Symbol
Species: Homo sapiens
Database: Enrichr library Rummagene signatures
Study: PMC8408228
Set type: gene sets mined from supplementary tables of open-access papers
Resource: https://rummagene.com/

Labelled up (756):
AASDHPPT ABCB9 ABCC5 ABHD13 ABHD17B ACBD5 ACSL4 ACSS2 ACTR2 ADAM22 ADAMTS1 ADAMTS17 ADAMTSL3 ADIPOR2 ADNP ADSS2 AEBP2 AFAP1 AFF1 AFF4 AFTPH AGBL2 AGK AGO3 AGTR1
AKAP5 AKAP6 AMOT ANKRA2 ANKRD11 ANKRD17 ANKRD44 ANO1 AP4E1 APBB2 APPBP2 APPL1 ARAP2 ARFGEF1 ARHGAP21 ARHGAP24 ARHGAP42 ARHGAP5 ARHGEF3 ARID1A ARL13B ARL15 ARMC8 ARPP19 ASB5
ASH1L ASPN ATE1 ATF2 ATL2 ATOSA ATP10A ATP11A ATP6V1B2 ATP8A1 ATP8B2 ATRX ATXN1L AZIN1 B3GALNT2 B3GALT2 BAG5 BANF1 BAP1 BCL10 BCL7B BCL9 BCORL1 BEAN1 BICD2
BICRA BLTP3B BMAL2 BMI1 BMPR2 BMX BPNT2 BRWD3 BUB1B-PAK6 CA5B CACNA1C CACNB2 CACUL1 CADM2 CALM2 CALU CAMK2D CAMSAP1 CAMTA1 CAND1 CASC3 CASKIN1 CASQ2 CAST CASTOR2
CASTOR3P CAV3 CBFA2T2 CBLL1 CBLL2 CCDC126 CCDC88A CCND2 CCP110 CCSER2 CD247 CDC14A CDH11 CDH12 CDK6 CDK8 CDKL5 CDKN2AIP CDS1 CDYL CEMIP2 CEP135 CEP290 CEP350 CEP97
CERS2 CERS6 CGGBP1 CHAC2 CHD1 CHD5 CHIC1 CHMP1B CHST1 CLCN3 CLIP4 CLOCK CNOT4 CNOT6 CNOT7 CNOT9 COL10A1 COL19A1 COMMD3-BMI1 COPB1 COXFA4 CPD CPEB3 CPSF6 CRACD
CRKL CROT CSMD1 CSNK1G3 CSPP1 CTNND2 CXADR DAAM1 DAG1 DCAF12 DCBLD2 DCK DDX46 DDX6 DENND4C DENND6A DGKB DGKH DICER1 DIP2B DIPK1A DLG5 DMXL1 DNAJB1 DNAJC25
DNAJC25-GNG10 DNAJC3 DNM1L DPY19L3 DPY19L4 DR1 DUSP7 DYNC1LI2 E2F2 EED EFEMP1 EFR3A EGLN3 EHF EIF4G2 ELAVL1 ELL2 ELMOD2 ELOVL5 EMP1 EMP2 ENC1 ENPP4 ENPP5 EP300
EPCAM ERBIN ERGIC2 ERLIN1 ERMN ESCO2 ESF1 ETNK1 ETV5 EXOC5 EXOC6B EYA4 EZH2 F3 FAM117B FAM135A FAM151B FAM199X FAM228B FAT4 FBXO32 FBXO33 FBXO8 FBXW7 FEM1B
FEZF2 FGA FGF18 FHIP1A FILIP1L FLRT3 FMR1 FNDC3A FNDC5 FOS FOXA2 FOXN2 FRMPD4 FRY FSD1L FYB1 FZD4 G2E3 G3BP2 GABPA GADD45B GALNT3 GATAD2B GCH1 GGNBP2
GHITM GK5 GLCCI1 GMFB GNAI1 GOLGA7 GOLM1 GOSR1 GPR137B GPR22 GPR85 GPRC5A GRB14 GRIA2 GRK6 GSKIP GTF2A1 GUCY1A1 GULP1 GXYLT1 HACE1 HBP1 HERC1 HHIP HIC1
HIPK3 HIVEP1 HMBOX1 HNF4G HNMT HNRNPUL2 HOMER1 HOOK1 HOXB2 HP1BP3 HSPA13 HTRA3 HYCC2 IBTK IDE IFFO2 IGFBP3 IKZF5 IL34 IL6R IMPDH1 ING3 INO80 INO80D INSC
IRAK1 ITCH ITM2B JADE1 JAG1 JAZF1 JMJD1C KALRN KANK1 KAT2B KAT6A KBTBD8 KCNA4 KCNAB1 KCTD20 KHDC4 KHDRBS3 KIAA1191 KIF21A KIF3A KIF5B KLF10 KLF3 KLF6 KLHDC1
KLHDC10 KLHL32 KPNA3 KPNA6 KRAS KRIT1 LAPTM4B LATS2 LCA5 LCLAT1 LCOR LGALSL LIMD1 LIN54 LONRF1 LONRF3 LOX LRAT LRIG3 LRP12 LRP2 LRP6 LRRC4 LRRC4C LSM12
LYSMD3 MAGOH MAK MAP3K1 MAP3K12 MAP3K13 MAP4K5 MARK1 MBD6 MBLAC2 MBNL1 MDM4 MED1 MED13 MEMO1 MFSD6 MIER1 MIER3 MINDY2 MKX MLF1 MLLT10 MOB1B MOB4 MON2
MPHOSPH9 MRC1 MRTFB MSL2 MTMR2 MTMR4 MTRR MYCN MYCT1 MYLIP MYOZ3 MYSM1 N4BP2L2 NAA15 NAA50 NAALADL2 NAB2 NBEAL1 NCEH1 NCK1 NCOA1 NDFIP1 NDFIP2 NECAB1 NEK7
NFAT5 NFATC2 NKD1 NLK NMB NPAS2 NPHS1 NPNT NPTN NR2C2 NRBP1 NRK NRL NRXN1 NTF3 NUDT12 NUMB NUP107 NUS1 NXT2 OLA1 OSBPL11 OSBPL8 OXR1 OXSR1
PABIR2 PAFAH1B1 PAK6 PAN3 PAPOLG PBRM1 PCDH8 PCDHA5 PCGF3 PCGF5 PCMT1 PCSK6 PDE10A PDE4D PDE5A PDIK1L PDS5B PELI1 PEX13 PHACTR2 PHF20L1 PHIP PHTF2 PI15 PIK3CB
PIK3R1 PITX2 PKNOX1 PLCB1 PLEKHA1 PLEKHB2 PLK3 PLN PLP2 PLXNA2 PNRC1 POLR3G PPFIA1 PPM1B PPP1R3B PPP2R1B PPP2R3A PPP2R5E PPTC7 PRDM1 PRICKLE1 PRICKLE2 PRKAA1 PRKAR1A PRKCE
PRKCI PRKG1 PRPF38B PSAP PSD3 PSMD2 PTBP2 PTBP3 PTP4A1 PTPRC PTPRN2 PUS10 RAB33A RAB3IP RAB9A RALBP1 RALGPS2 RANBP9 RAP1A RAP1B RAP1BL RAP2C RAPGEF2 RASD2 RBBP8
RBFOX1 RBM12B RBM27 RBM48 RBMS1 RC3H2 RCOR3 REEP3 REV1 REV3L RFX3 RFX4 RFX7 RHBDD1 RHOBTB1 RIC3 RICTOR RIMKLB RIN2 RNF111 RNF166 RNF2 RO60 ROR1 RORA
RORC RPS6KA5 RSBN1 RYBP S1PR1 SATB1 SBF2 SCAF11 SCAMP1 SCG2 SCG3 SCML2 SCN2A SCN9A SEC23IP SEC24A SEC63 SECISBP2L SEL1L SEL1L3 SEMA3C SEMA3D SENP5 SENP7 SERPINE2
SESN3 SETX SFPQ SGK1 SH2B3 SH2D1A SHISA2 SIN3B SIX4 SKIL SLC12A2 SLC16A1 SLC16A9 SLC1A1 SLC25A29 SLC25A36 SLC25A44 SLC2A13 SLC30A1 SLC30A5 SLC31A2 SLC4A10 SLC71A1 SLC9A2 SLC9A6
SLC9A7 SMAD5 SMARCA1 SMARCA2 SMARCA4 SMARCD1 SMC6 SMURF2 SNIP1 SNX13 SNX17 SNX2 SNX4 SOCS2 SOCS5 SOCS7 SORBS2 SOWAHC SOX8 SPARCL1 SPART SPATA2 SPDYA SPEN SPIN1
SPIRE1 SPTSSB SREK1 SREK1IP1 SRP54 SRSF2 SRSF6 SST STAG2 STAMBP STARD13 STC1 STEAP2 STK35 STK39 STOX2 STRBP STRN STRN3 STXBP3 STXBP5 SUB1 SULT4A1 SUN1 SYBU
SYNCRIP SYNPR SYT1 SYT11 SYT4 TAOK1 TBC1D13 TBC1D8 TCEA1 TENM4 TENT5A TFDP1 TFDP3 TGFBI TGFBR1 TGFBR2 TGIF1 THAP1 THOC2 THRB TIAL1 TLE3 TMED5 TMEM106B TMEM11
TMEM161B TMEM182 TMEM255A TMEM33 TMEM41B TMEM65 TMF1 TMOD3 TMTC3 TMX1 TMX3 TNPO1 TNS1 TOR1B TOX TP53INP1 TPK1 TRAK2 TRHDE TRIM33 TSHR TSHZ3 TSPAN14 TULP3 TULP4
TWF1 TWSG1 UBA3 UBE2A UBE2D1 UBE2D2 UBE2R2 UBL3 UBN2 UBR3 UBR5 UBXN7 UFM1 UNC5C UNC79 URI1 USP13 USP3 USP32 USP33 USP37 USP38 USP45 USP46 USP47
USP53 USP6 USPL1 VEZF1 VPS37A VPS4B WAPL WASF3 WASL WDR17 WDR33 WDR44 WDR45B WIPF1 WNK1 XPO4 YIPF6 YOD1 YTHDF1 ZBTB10 ZBTB34 ZBTB4 ZBTB41 ZBTB8A ZC3H6
ZDHHC15 ZDHHC21 ZDHHC7 ZEB1 ZFAND3 ZFHX4 ZFP36L2 ZIC3 ZIC4 ZMAT2 ZMYM4 ZMYND11 ZNF143 ZNF146 ZNF189 ZNF207 ZNF280D ZNF287 ZNF367 ZNF384 ZNF385B ZNF445 ZNF451 ZNF512 ZNF532
ZNF711 ZNF800 ZNF827 ZNRF3 ZSWIM6 ZYG11B
